TMEM196 (Homo sapiens): relations recorded in curated interaction databases

TMEM196 interacts with H2BC13 (IntAct/BioGRID) [PMID 30021884]; H2BC15 (IntAct/BioGRID) [PMID 30021884]; H2BC21 (IntAct/BioGRID) [PMID 30021884]; H2BC9 (IntAct/BioGRID) [PMID 30021884]; PBX3 (IntAct/BioGRID) [PMID 32296183]; PCP4 (BioGRID) [PMID 33961781]; ZMPSTE24 (BioGRID) [PMID 33961781].